GO term: gamma-aminobutyric acid:proton antiporter activity
Species: Rattus norvegicus
Database: Gene Ontology annotations
Description: Enables the transfer of a solute or solutes from one side of a membrane to the other according to the reaction: 4-aminobutanoate(out) + H+(in) = 4-aminobutanoate(in) + H+(out).
Identifier: GO:0140800
Parent terms: is a proton transmembrane transporter activity; is a gamma-aminobutyric acid transmembrane transporter activity; is a secondary active monocarboxylate transmembrane transporter activity; is a amino acid:monoatomic cation antiporter activity
Aspect: molecular function
Evidence codes: IDA direct assay; IEA electronic annotation; ISO sequence orthology

Genes annotated directly (1):
- Slc32a1 (solute carrier family 32 member 1): enables, IDA PMID:9349821; IEA; ISO
